Enalapril
Homo sapiens, Harmonizome dataset HMDB Metabolites of Enzymes

A dicarboxylic acid monoester that is ethyl 4-phenylbutanoate in which a hydrogen alpha to the carboxy group is substituted by the amino group of L-alanyl-L-proline (S-configuration). (Chemical Entities of Biological Interest Ontology, CHEBI_4784)

Link: http://www.hmdb.ca/metabolites/HMDB14722
Set type: metabolite
Association: protein-metabolite associations by manual literature curation
Measurement: association by literature curation

Genes (7):
SLC22A6, CYP3A4, SLC15A1, SLC22A7, ACE, SLCO1A2, ABCB1
